426 min post first-cleavage Ce
Caenorhabditis elegans, WormBase development annotations

The time period encompassing the 426th minute post first cleavage at 20 Centigrade with respect to Sulston's lineage tree.

Identifier: WBls:0000537
Parent terms: is a occurrent; is a C. elegans life stage occurring during 1.5-fold embryo; part of 1.5-fold embryo Ce

Genes expressed at this stage: WBPaper00040986 (56):
- ceh-41 (Homeobox domain-containing protein)
- tbx-8 (T-box transcription factor tbx-8)
- mnm-2 (Zinc finger protein mnm-2)
- saeg-2 (Suppressor of activated egl-4 protein 2)
- sup-37 (C2H2-type domain-containing protein)
- ges-1 (Gut esterase 1)
- tps-2 (Alpha,alpha-trehalose-phosphate synthase;Trehalose-6-phosphate phosphatase C-terminal domain-containing protein)
- gadr-1 (pseudo)
- fkh-4 (Forkhead box protein fkh-4)
- rbm-26 (C3H1-type domain-containing protein;RRM domain-containing protein)
- dsl-1 (Delta-like protein dsl-1)
- nhr-68 (NR LBD domain-containing protein;Nuclear hormone receptor family member nhr-68)
- swsn-7 (ARID domain-containing protein;SWI/SNF chromatin remodeling complex subunit swsn-7)
- egl-5 (Homeobox protein egl-5)
- lin-39 (Homeobox protein lin-39)
- cep-1 (Transcription factor cep-1)
- ceh-21 (Homeobox protein ceh-21)
- ttx-3 (LIM/homeobox protein ttx-3)
- myrf-2 (Myelin regulatory factor homolog 2, N-terminal)
- pha-4 (Defective pharyngeal development protein 4)
- elt-1 (GATA-type domain-containing protein;Transcription factor elt-1)
- die-1 (C2H2-type domain-containing protein)
- attf-4 (AT hook-containing protein attf-4)
- eor-1 (C2H2-type domain-containing protein;Zinc finger protein)
- glp-1 (glp-1/Notch intracellular domain)
- pgp-3 (Multidrug resistance protein pgp-3)
- nfyb-1 (Nuclear transcription factor Y subunit nfyb-1)
- sdz-28 (BTB domain-containing protein)
- pal-1 (Homeobox protein pal-1)
- dhhc-10 (Palmitoyltransferase)
- ama-1 (DNA-directed RNA polymerase II subunit RPB1)
- ceh-6 (Homeobox protein ceh-6)
- lin-26 (Transcription factor lin-26)
- zip-8 (bZIP transcription factor 8)
- nhr-49 (NR LBD domain-containing protein;Nuclear hormone receptor family member nhr-49)
- moe-3 (CCCH-type zinc finger protein moe-3)
- rad-54.L2 (Helicase ARIP4;Helicase ATP-binding domain-containing protein)
- cnd-1 (Neurogenic differentiation factor 1)
- ceh-43 (Homeobox domain-containing protein;Homeobox protein ceh-43)
- nhr-25 (Nuclear hormone receptor family member nhr-25)
- mab-5 (Homeobox protein mab-5)
- ceh-16 (Homeobox protein engrailed-like ceh-16)
- R144.3 (C2H2-type domain-containing protein)
- F21D5.9 (C2H2-type domain-containing protein)
- madf-10 (MADF domain-containing protein)
- nhr-23 (Nuclear hormone receptor family member nhr-23)
- alr-1 (Homeobox ARX homolog alr-1)
- unc-130 (Forkhead box protein unc-130)
- C25D7.10 (TPT domain-containing protein)
- lsy-27 (Zinc finger protein lsy-27)
- egl-27 (Egg-laying defective protein 27;GATA-type domain-containing protein)
- nhr-171 (Nuclear receptor domain-containing protein)
- C50F7.5 (Basic proline-rich protein)
- elt-6 (Transcription factor elt-6)
- nhr-69 (Nuclear hormone receptor family member nhr-69)
- cdc-5L (Cell division cycle 5-like protein)
